itgb1b
Danio rerio, FishEnrichr library GO Biological Process 2018

Set type: genes annotated to a Gene Ontology biological process

Genes (48):
ippk, septin6, kif7, dld, slc8a4a, arhgef11, megf8, dnaaf1, enpp2, atp1a1a, bbs4, gpr22a, setdb2, sox32, sgcd, exoc5, daw1, ikzf5, bbs7, rbpjb, bmpr2b, celf1, ift70, hhex, rbpja,
gpr161b, cnpy1, tsc1a, mkks, pkd2, atp1a2a, cfap53, mib1, wdr18, znf703, chd7, bmpr2a, axin1, dnaaf11, aldh1a2, dharma, fibpb, dnah7, bmp7a, odad3, ift88, stk36, cldn5a
